ZDHHC3 (Homo sapiens): relations recorded in curated interaction databases

ZDHHC3 interacts with C1orf210 (BioGRID) [PMID 33961781]; CD27 (BioGRID) [PMID 33961781]; COPB2 (BioGRID) [PMID 35271311]; ELAVL1 (BioGRID) [PMID 19322201]; EWSR1 (IntAct/BioGRID/HPRD) [PMID 16189514]; GABRG2 (HPRD) [PMID 15229235]; GORASP2 (BioGRID) [PMID 35271311]; GPR35 (IntAct/BioGRID) [PMID 28298427]; HCST (BioGRID) [PMID 33961781]; HLA-C (BioGRID) [PMID 33961781]; MAX (BIND) [PMID 12808131]; MYC (BIND) [PMID 12808131]; NEDD4L (BioGRID) [PMID 19953087]; SCAP (BioGRID) [PMID 33961781]; SLC34A2 (BioGRID) [PMID 33961781]; SMAD1 (BIND/IntAct/BioGRID/HPRD) [PMID 15231748]; TAF1 (BIND) [PMID 12808131]; TMED10 (BioGRID) [PMID 35271311]; UBQLN4 (IntAct/BioGRID/HPRD) [PMID 16713569].